RNA polymerase II general transcription initiation factor activity
Gallus gallus, Gene Ontology annotations

A general transcription initiation factor activity that contributes to transcription start site selection and transcription initiation of genes transcribed by RNA polymerase II. The general transcription factors for RNA polymerase II include TFIIB, TFIID, TFIIE, TFIIF, TFIIH and TATA-binding protein (TBP). In most species, RNA polymerase II transcribes all messenger RNAs (mRNAs), most untranslated regulatory RNAs, the majority of the snoRNAs, four of the five snRNAs (U1, U2, U4, and U5), and other small noncoding RNAs. For some small RNAs there is variability between species as to whether it is transcribed by RNA polymerase II or RNA polymerase III. However there are also rare exceptions, such as Trypanosoma brucei, where RNA polymerase I transcribes certain mRNAs in addition to its normal role in rRNA transcription.

Identifier: GO:0016251
Synonyms: basal RNA polymerase II transcription factor activity; general RNA polymerase II transcription factor activity; GTF2 activity
Parent terms: is a general transcription initiation factor activity
Aspect: molecular function
Evidence codes: IBA biological aspect of ancestor; IEA electronic annotation

Genes annotated directly (8):
- CCNH (cyclin H): contributes to, IEA
- DR1 (down-regulator of transcription 1): enables, IBA; IEA
- GTF2H3 (general transcription factor IIH subunit 3): enables, IBA; IEA
- TAF1 (TATA-box binding protein associated factor 1): enables, IEA; IBA
- TAF10 (TATA-box binding protein associated factor 10): contributes to, IBA; IEA
- TAF4 (TATA-box binding protein associated factor 4): contributes to, IBA; IEA
- TAF7 (TATA-box binding protein associated factor 7): contributes to, IBA; IEA
- TBP (TATA-box binding protein): enables, IBA; IEA

Genes annotated directly: enables, IBA (5):
- GTF2H2 (general transcription factor IIH subunit 2)
- A0A8V0X772
- BRF2 (BRF2 RNA polymerase III transcription initiation factor subunit)
- TBPL2 (TATA-box binding protein like 2)
- LOC107050177 (uncharacterized LOC107050177)

Genes annotated directly: contributes to, IBA (5):
TAF11, TAF4B, A0A8V0XW40, TAF9, TAF2

Genes annotated directly: enables, IEA (4):
- GTF2E1 (general transcription factor IIE subunit 1)
- PRRX1 (paired related homeobox 1)
- SNAPC4 (small nuclear RNA activating complex polypeptide 4)
- TBPL1 (TATA-box binding protein like 1)
